# malonyl-CoA catabolic process

Organism: Bos taurus
Source: Gene Ontology annotations
Aspect: biological process
Evidence codes: IEA electronic annotation

The chemical reactions and pathways resulting in the breakdown of malonyl-CoA, the S-malonyl derivative of coenzyme A.

Genes annotated directly (2):
- A0AAA9T4D8: involved in, IEA
- NUDT19 (nudix hydrolase 19): involved in, IEA

Identifier: GO:2001294
Synonyms: malonyl-CoA breakdown; malonyl-CoA catabolism; malonyl-CoA degradation
Parent terms: is a sulfur compound catabolic process; is a purine-containing compound catabolic process; is a nucleoside phosphate catabolic process; is a malonyl-CoA metabolic process
